Gene list: Human pegivirus 2 putative NS5B peptide
Species: Homo sapiens
Database: Enrichr library Virus-Host PPI P-HIPSTer 2020
Set type: human proteins that interact, or are predicted to interact, with a virus or viral protein
Resource: http://phipster.org/

Genes (12):
- YWHAQ (tyrosine 3-monooxygenase/tryptophan 5-monooxygenase activation protein theta)
- YWHAG (tyrosine 3-monooxygenase/tryptophan 5-monooxygenase activation protein gamma)
- BAG3 (BAG cochaperone 3)
- STAT3 (signal transducer and activator of transcription 3)
- TERF1 (telomeric repeat binding factor 1)
- NPM1 (nucleophosmin 1)
- ELAVL1 (ELAV like RNA binding protein 1)
- STAT1 (signal transducer and activator of transcription 1)
- TERF2 (telomeric repeat binding factor 2)
- CDK2 (cyclin dependent kinase 2)
- GRB2 (growth factor receptor bound protein 2)
- YWHAZ (tyrosine 3-monooxygenase/tryptophan 5-monooxygenase activation protein zeta)
